microRNA set: ASCL1
Species: Homo sapiens
Database: miEAA, miRTarBase mature

microRNAs (18):
- hsa-miR-4753-3p
- hsa-miR-4659a-3p
- hsa-miR-513a-3p
- hsa-miR-513c-3p
- hsa-miR-6817-3p
- hsa-miR-4768-5p
- hsa-miR-4659b-3p
- hsa-miR-130b-5p
- hsa-miR-6873-3p
- hsa-miR-627-3p
- hsa-miR-942-5p
- hsa-miR-3606-3p
- hsa-miR-6875-3p
- hsa-let-7i-5p
- hsa-miR-6833-3p
- hsa-miR-7110-3p
- hsa-miR-4778-3p
- hsa-miR-6809-3p
